PCDHGC5
Homo sapiens, miEAA, miRTarBase mature

microRNAs (2):
- hsa-miR-18a-3p
- hsa-miR-335-5p
